Organism: Homo sapiens
Source: Enrichr library Rare Diseases AutoRIF Gene Lists
Set type: genes associated with a disease
Resource: https://amp.pharm.mssm.edu/geneshot/

Genes (49):
- JAG2 (jagged canonical Notch ligand 2)
- CGA (glycoprotein hormones, alpha polypeptide)
- BBC3 (BCL2 binding component 3)
- IFIT2 (interferon induced protein with tetratricopeptide repeats 2)
- CHUK (component of inhibitor of nuclear factor kappa B kinase complex)
- TP63 (tumor protein p63)
- COL18A1 (collagen type XVIII alpha 1 chain)
- KY (kyphoscoliosis peptidase)
- DHRS3 (dehydrogenase/reductase 3)
- SRI (sorcin)
- SLC25A5 (solute carrier family 25 member 5)
- FGF4 (fibroblast growth factor 4)
- DST (dystonin)
- PIN1 (peptidylprolyl cis/trans isomerase, NIMA-interacting 1)
- PTGER4 (prostaglandin E receptor 4)
- KRT14 (keratin 14)
- OFD1 (OFD1 centriole and centriolar satellite protein)
- BORA (BORA aurora kinase A activator)
- CDKN1A (cyclin dependent kinase inhibitor 1A)
- SMS (spermine synthase)
- SEM1 (SEM1 26S proteasome subunit)
- ZIC2 (Zic family zinc finger 2)
- SLC25A43 (solute carrier family 25 member 43)
- SHH (sonic hedgehog signaling molecule)
- FKRP (fukutin related protein)
- DLX1 (distal-less homeobox 1)
- SAMD1 (sterile alpha motif domain containing 1)
- SATB2 (SATB homeobox 2)
- DLX5 (distal-less homeobox 5)
- MDM2 (MDM2 proto-oncogene)
- ZNF750 (zinc finger protein 750)
- SIX3 (SIX homeobox 3)
- ZFPM1 (zinc finger protein, FOG family member 1)
- FGF1 (fibroblast growth factor 1)
- SCD (stearoyl-CoA desaturase)
- IRF6 (interferon regulatory factor 6)
- FGFR1 (fibroblast growth factor receptor 1)
- PERP (p53 apoptosis effector related to PMP22)
- ITCH (itchy E3 ubiquitin protein ligase)
- CLPS (colipase)
- FGF8 (fibroblast growth factor 8)
- MID1 (midline 1)
- TP53 (tumor protein p53)
- CKAP4 (cytoskeleton associated protein 4)
- DLX6 (distal-less homeobox 6)
- TRIO (trio Rho guanine nucleotide exchange factor)
- FBXW4 (F-box and WD repeat domain containing 4)
- SOX2 (SRY-box transcription factor 2)
- DLX2 (distal-less homeobox 2)

Gene list: Ectrodactyly cleft palate syndrome
